Organism: Homo sapiens
Source: MSigDB 2026.2.Hs, GO biological process

Members (17):
CARD9, SCNN1D, STK39, CYBA, PARP1, HCN2, PTPRC, INHBA, SCNN1A, SCNN1B, CYBB, SH3RF1, AIFM1, RPL27, WNK4, SCNN1G, SLC12A3

Gene set: GOBP_RESPONSE_TO_ALDOSTERONE
response to aldosterone
Exact source: GO:1904044
